Kinase: FLT1 (fms related receptor tyrosine kinase 1)
Organism: Homo sapiens
Source: KEA3, NetworKIN library
Content: substrates predicted by NetworKIN

Predicted substrates (66):
- AKT3 (AKT serine/threonine kinase 3)
- ANGPT1 (angiopoietin 1)
- ANGPT2 (angiopoietin 2)
- ANTXR1 (ANTXR cell adhesion molecule 1)
- AR (androgen receptor)
- ARNT (aryl hydrocarbon receptor nuclear translocator)
- ATR (ATR checkpoint kinase)
- CBL (Cbl proto-oncogene)
- CBLB (Cbl proto-oncogene B)
- CBLC (Cbl proto-oncogene C)
- CD2AP (CD2 associated protein)
- CD34 (CD34 molecule)
- CDH5 (cadherin 5)
- CRK (CRK proto-oncogene, adaptor protein)
- CTNNB1 (catenin beta 1)
- EFNB2 (ephrin B2)
- EGF (epidermal growth factor)
- EPAS1 (endothelial PAS domain protein 1)
- EPN1 (epsin 1)
- EPN2 (epsin 2)
- EPN3 (epsin 3)
- EPS15 (epidermal growth factor receptor pathway substrate 15)
- FLG (filaggrin)
- FLT1 (fms related receptor tyrosine kinase 1)
- FYN (FYN proto-oncogene, Src family tyrosine kinase)
- GRB2 (growth factor receptor bound protein 2)
- GUCY1B1 (guanylate cyclase 1 soluble subunit beta 1)
- KDR (kinase insert domain receptor)
- KL (klotho)
- LDLR (low density lipoprotein receptor)
- MTOR (mechanistic target of rapamycin kinase)
- NCK1 (NCK adaptor protein 1)
- NOS3 (nitric oxide synthase 3)
- NRP1 (neuropilin 1)
- PAPPA2 (pappalysin 2)
- PCNA (proliferating cell nuclear antigen)
- PDGFD (platelet derived growth factor D)
- PDGFRA (platelet derived growth factor receptor alpha)
- PDGFRB (platelet derived growth factor receptor beta)
- PIK3CA (phosphatidylinositol-4,5-bisphosphate 3-kinase catalytic subunit alpha)
- PIK3CB (phosphatidylinositol-4,5-bisphosphate 3-kinase catalytic subunit beta)
- PIK3CD (phosphatidylinositol-4,5-bisphosphate 3-kinase catalytic subunit delta)
- PIK3CG (phosphatidylinositol-4,5-bisphosphate 3-kinase catalytic subunit gamma)
- PIK3R1 (phosphoinositide-3-kinase regulatory subunit 1)
- PIK3R2 (phosphoinositide-3-kinase regulatory subunit 2)
- PIK3R3 (phosphoinositide-3-kinase regulatory subunit 3)
- PLCG2 (phospholipase C gamma 2)
- PTK2B (protein tyrosine kinase 2 beta)
- RASA1 (RAS p21 protein activator 1)
- SEMA3A (semaphorin 3A)
- SETD2 (SET domain containing 2, histone lysine methyltransferase)
- SH3GL1 (SH3 domain containing GRB2 like 1, endophilin A2)
- SH3GL2 (SH3 domain containing GRB2 like 2, endophilin A1)
- SH3GLB2 (SH3 domain containing GRB2 like, endophilin B2)
- SHC2 (SHC adaptor protein 2)
- SHC3 (SHC adaptor protein 3)
- SHC4 (SHC adaptor protein 4)
- SMURF1 (SMAD specific E3 ubiquitin protein ligase 1)
- STAT1 (signal transducer and activator of transcription 1)
- STAT3 (signal transducer and activator of transcription 3)
- TAL1 (TAL bHLH transcription factor 1, erythroid differentiation factor)
- TIMP3 (TIMP metallopeptidase inhibitor 3)
- TK1 (thymidine kinase 1)
- TLR3 (toll like receptor 3)
- TRAF6 (TNF receptor associated factor 6)
- YES1 (YES proto-oncogene 1, Src family tyrosine kinase)
